Curated Gene Ontology annotations of one organism
Evidence codes: IDA direct assay

porphyrin-containing compound catabolic process (biological process, GO:0006787)
- bilR (Bilirubin reductase): involved in, IDA PMID:38172624

oxidoreductase activity, acting on the CH-CH group of donors (molecular function, GO:0016627)
- bilR: enables, IDA (has input bilirubin(2-); has output urobilinogen; part of porphyrin-containing compound catabolic process) PMID:38172624

Organism: Mediterraneibacter gnavus CC55_001C
